# neuron fate specification (GO:0048665)

Organism: Homo sapiens
Source: miEAA, GO Annotations indirect mature

microRNAs (82):
hsa-miR-7856-5p hsa-miR-5581-5p hsa-miR-1295b-3p hsa-miR-221-3p hsa-miR-4632-3p hsa-miR-335-3p hsa-miR-4533 hsa-miR-4768-5p hsa-let-7a-5p hsa-miR-130b-5p hsa-miR-335-5p hsa-miR-6724-5p hsa-miR-6836-5p hsa-miR-6511a-5p hsa-miR-5582-3p hsa-miR-6895-5p hsa-miR-6780b-5p hsa-miR-3918 hsa-miR-501-5p hsa-miR-34b-5p hsa-miR-4297 hsa-miR-4681 hsa-miR-6833-3p hsa-miR-4271 hsa-let-7i-5p
hsa-miR-149-3p hsa-miR-6785-5p hsa-miR-6817-3p hsa-miR-940 hsa-miR-561-3p hsa-miR-6792-5p hsa-miR-6809-3p hsa-miR-4668-5p hsa-miR-6132 hsa-miR-513c-3p hsa-miR-7110-3p hsa-miR-513a-3p hsa-miR-1252-5p hsa-miR-6893-5p hsa-miR-6873-3p hsa-miR-211-5p hsa-miR-7160-3p hsa-miR-130b-3p hsa-miR-26b-5p hsa-miR-3195 hsa-miR-6781-5p hsa-miR-3152-5p hsa-miR-4659a-3p hsa-miR-153-5p hsa-miR-30b-5p
hsa-miR-3606-3p hsa-miR-449c-5p hsa-miR-5197-5p hsa-miR-7706 hsa-miR-6739-5p hsa-miR-6883-5p hsa-miR-5681a hsa-miR-942-5p hsa-miR-4753-3p hsa-miR-4725-3p hsa-miR-627-3p hsa-miR-4774-3p hsa-miR-4728-5p hsa-miR-128-3p hsa-miR-6875-3p hsa-miR-34a-5p hsa-let-7d-5p hsa-miR-2682-5p hsa-miR-1910-3p hsa-miR-4659b-3p hsa-miR-4503 hsa-miR-4763-3p hsa-miR-1207-5p hsa-miR-6808-5p hsa-miR-6816-3p
hsa-miR-6733-5p hsa-miR-1256 hsa-miR-4778-3p hsa-miR-4747-5p hsa-miR-5196-5p hsa-miR-6746-3p hsa-miR-3153
